GO term: exonucleolytic trimming to generate mature 3'-end of 5.8S rRNA from tricistronic rRNA transcript (SSU-rRNA, 5.8S rRNA, LSU-rRNA)
Species: Xenopus laevis
Database: Gene Ontology annotations
Description: Exonucleolytic digestion of a pre-rRNA molecule to generate the mature 3'-end of a 5.8S rRNA molecule derived from an originally tricistronic pre-rRNA transcript that contained the Small Subunit (SSU) rRNA, the 5.8S rRNA, and the Large Subunit (LSU) rRNA in that order from 5' to 3' along the primary transcript.
Identifier: GO:0000467
Parent terms: is a rRNA 3'-end processing; part of maturation of 5.8S rRNA from tricistronic rRNA transcript (SSU-rRNA, 5.8S rRNA, LSU-rRNA)
Aspect: biological process
Evidence codes: IEA electronic annotation

Genes annotated directly (1):
- exosc10.L (exosome component 10 L homeolog): acts upstream of or within, IEA
